# SGK196

Organism: Homo sapiens
Source: Enrichr library BioPlex 2017
Set type: proteins that physically interact with the named protein or belong to its complex
Resource: http://bioplex.hms.harvard.edu/

Genes (42):
ADGRG5, ARV1, ATP5MC1, B4GALT3, BRIP1, C3AR1, CANX, CD79B, CERS2, CERS6, CYB5D2, DGAT1, GHITM, GOLGA5, GOLIM4, GPR21, LETMD1, LPAR1, LPCAT3, LRP5, LRP6, MOCS3, MT-ND4, PIGB, PIGM,
PKDCC, RBM14-RBM4, REEP4, RETREG3, SLC19A2, SLC35F2, SLC47A1, SLC67A1, TLCD4, TMBIM6, TMEM120A, TMEM120B, TYW1B, USP30, VIPR2, XYLT2, ZDHHC6
